Relations of Homo sapiens SERPINB6 in curated interaction databases, through Pathway Commons

SERPINB6 interacts with AAR2 (BioGRID) [PMID 28515276]; AHCY (BioGRID) [PMID 22939629]; CEP170P1 (IntAct) [PMID 20360068]; CRK (BioGRID) [PMID 19380743]; DUSP13A (BioGRID) [PMID 27432908]; DUSP13B (BioGRID) [PMID 27432908]; EFTUD2 (BioGRID) [PMID 28515276]; EMC2 (BioGRID) [PMID 27342126]; EMC4 (BioGRID) [PMID 27342126]; F10 (HPRD) [PMID 8136380]; F2 (BioGRID/HPRD) [PMID 8415716]; FBXO32 (BioGRID) [PMID 33462405]; HNRNPL (BioGRID) [PMID 28611215]; ITPA (BioGRID) [PMID 26344197]; KLK13 (BioGRID) [PMID 26186194, 33961781]; KLK2 (BioGRID/HPRD) [PMID 10463585, 11745444, 26186194]; LRRK2 (IntAct) [PMID 31046837]; MCM2 (BioGRID) [PMID 25963833]; MYC (BioGRID) [PMID 29467282]; MYCBP2 (IntAct/BioGRID) [PMID 21653829]; NTRK1 (BioGRID) [PMID 25921289]; OPTN (BioGRID) [PMID 33545068]; PCNA (IntAct) [PMID 26030842]; PHAF1 (BioGRID) [PMID 22939629]; PIH1D1 (BioGRID) [PMID 28515276].
SERPINB6 interacts with PLAT (IntAct/BioGRID) [PMID 28514442, 33961781]; PLAU (HPRD) [PMID 7548163]; PLG (HPRD) [PMID 7548163]; PPIB (BioGRID) [PMID 35831314]; PRKN (BioGRID) [PMID 35256949, 35509820]; PRNP (IntAct/BioGRID) [PMID 29791485]; PROC (HPRD) [PMID 7548163]; PRPF8 (BioGRID) [PMID 28515276]; RIPK1 (BioGRID) [PMID 33961781]; SERPINB8 (IntAct/BioGRID) [PMID 28514442, 33961781]; SOSTDC1 (BioGRID) [PMID 32801337]; SUMO2 (BioGRID) [PMID 32786267]; TMPRSS11A (BioGRID) [PMID 26186194]; TRIM67 (BioGRID) [PMID 36215168]; TULP3 (BioGRID) [PMID 33187986]; XYLB (BioGRID) [PMID 26344197]; YTHDF3 (BioGRID) [PMID 35831314].